phosphatidylethanolamine N-methyltransferase activity
Xenopus tropicalis, Gene Ontology annotations

Catalysis of the reaction: S-adenosyl-L-methionine + phosphatidylethanolamine = S-adenosyl-L-homocysteine + H+ + phosphatidyl-N-methylethanolamine.

Identifier: GO:0004608
Parent terms: is a N-methyltransferase activity; is a S-adenosylmethionine-dependent methyltransferase activity
Aspect: molecular function
Evidence codes: IBA biological aspect of ancestor; IEA electronic annotation

Genes annotated directly (1):
- pemt (phosphatidylethanolamine N-methyltransferase): enables, IEA; IBA
